# preribosome binding

Organism: Candida albicans SC5314
Source: Gene Ontology annotations
Aspect: molecular function
Evidence codes: IBA biological aspect of ancestor

Binding to a preribosome.

Genes annotated directly (1):
- RIX7 (putative AAA family ATPase): enables, IBA

Identifier: GO:1990275
Parent terms: is a ribonucleoprotein complex binding
